Organism: Rattus norvegicus
Source: Rat Genome Database disease ontology annotations
Evidence codes: ISO sequence orthology

Genes annotated directly (2):
- Tyr (tyrosinase): ISO from CTD; ISO from OMIM; ISO from ClinVar PMID:10671066
- Zdhhc15 (zDHHC palmitoyltransferase 15): ISO from ClinVar PMID:25741868

Disease: oculocutaneous albinism type IB
An oculocutaneous albinism that has material basis in an autosomal recessive hypomorphic mutation of TYR on chromosome 11q14.3 with retention of some residual protein activity.
Identifier: DOID:0070095
Synonyms: albinism, yellow mutant type; OCA1B; oculocutaneous albinism type 1B; yellow albinism
Parent terms: is a digenic disease; is a Oculocutaneous Albinism Type I, Temperature-Sensitive
